Relations of Homo sapiens NME2 in curated interaction databases, through Pathway Commons

NME2 interacts with AAR2 (BioGRID) [PMID 28515276]; ACLY (IntAct/BioGRID) [PMID 17353931, 27664236]; ACOT7 (BioGRID) [PMID 35831314]; ACTN2 (BioGRID) [PMID 35271311]; ACTR2 (BioGRID) [PMID 35271311]; ADSS2 (BioGRID) [PMID 26344197]; AHCY (BioGRID) [PMID 26344197]; AK2 (IntAct/BioGRID) [PMID 17353931, 26344197]; AKAP1 (BioGRID) [PMID 34079125]; AKAP13 (BIND) [PMID 15249197]; AKR1A1 (BioGRID) [PMID 26344197]; AKR1B1 (BioGRID) [PMID 26344197]; AKR1B15 (BioGRID) [PMID 26344197]; AKR1C3 (BioGRID) [PMID 35831314]; AMOTL2 (IntAct) [PMID 24255178]; APP (IntAct/BioGRID) [PMID 28514442, 33961781]; ARAF (BioGRID) [PMID 29777862]; ARHGAP24 (IntAct/BioGRID) [PMID 32203420]; ARHGAP31 (BioGRID) [PMID 32203420]; ARHGAP35 (IntAct/BioGRID) [PMID 32203420]; ARHGAP44 (BioGRID) [PMID 32203420]; ARHGEF1 (BioGRID) [PMID 32203420]; ARHGEF39 (BioGRID) [PMID 33961781]; ASXL1 (BioGRID) [PMID 36180891]; ASXL2 (BioGRID) [PMID 36180891].
NME2 interacts with ASXL3 (BioGRID) [PMID 36180891]; ATIC (IntAct/BioGRID) [PMID 17353931]; BAG2 (BioGRID) [PMID 31980649]; BAP1 (BioGRID) [PMID 35446349]; BIRC3 (BioGRID) [PMID 30948266]; BNIPL (BioGRID) [PMID 21988832]; BRAF (BioGRID) [PMID 27684187]; CACYBP (IntAct) [PMID 17353931]; CALU (BioGRID) [PMID 31980649]; CAPZB (BioGRID) [PMID 35271311]; CBR1 (IntAct) [PMID 17353931]; CCNG2 (BioGRID) [PMID 28514442, 33961781]; CDK20 (IntAct) [PMID 23602568]; CELA3B (BioGRID) [PMID 33961781]; CEP135 (BioGRID) [PMID 35271311]; CFB (IntAct/BioGRID) [PMID 28514442]; CFL1 (BioGRID) [PMID 26344197]; CFL2 (BioGRID) [PMID 26344197]; CFTR (IntAct) [PMID 36012204]; CLEC16A (BioGRID) [PMID 36538041]; CSRP3 (BioGRID) [PMID 33961781]; CTBP1 (IntAct/BioGRID) [PMID 21988832]; DAO (IntAct/BioGRID) [PMID 28514442]; DDAH1 (BioGRID) [PMID 33961781]; DDRGK1 (BioGRID) [PMID 32807901].
NME2 interacts with DIS3 (IntAct) [PMID 17353931]; DLD (BioGRID) [PMID 35831314]; DNM1 (HPRD) [PMID 11872741]; DNM2 (IntAct/DIP) [PMID 24970086]; DOCK8 (IntAct/BioGRID) [PMID 32203420]; DSTN (BioGRID) [PMID 26344197, 35831314]; DYNC1H1 (IntAct/BioGRID) [PMID 17353931]; EEF1G (BioGRID) [PMID 31980649]; EFTUD2 (BioGRID) [PMID 28515276]; EIF3M (IntAct) [PMID 17353931]; EMC2 (BioGRID) [PMID 27342126]; EMC4 (BioGRID) [PMID 27342126]; ENO1 (BioGRID) [PMID 26344197]; ENO2 (BioGRID) [PMID 26344197]; ENO3 (BioGRID) [PMID 26344197]; EPPK1 (IntAct/BioGRID) [PMID 17353931]; ESR1 (IntAct/BioGRID) [PMID 23576398, 31527615]; ESR2 (BioGRID) [PMID 29509190]; EZH2 (BioGRID) [PMID 36517590]; FAM24B (BioGRID) [PMID 33961781]; FDPS (BioGRID) [PMID 22863883]; FGB (IntAct/BioGRID) [PMID 28514442, 33961781]; FHIP1A (IntAct) [PMID 34882091]; FHIP2A (IntAct) [PMID 34882091]; FIS1 (BioGRID) [PMID 32877691].
NME2 interacts with FKBP1A (BioGRID) [PMID 26344197]; FKBP1B (BioGRID) [PMID 26344197]; FKBP2 (BioGRID) [PMID 26344197]; FKBP3 (BioGRID) [PMID 33961781]; FXR1 (IntAct/BioGRID) [PMID 21653829]; G3BP1 (IntAct) [PMID 17353931]; GIT2 (BioGRID) [PMID 21988832]; GNB1 (HPRD) [PMID 12486123]; GNB2 (HPRD) [PMID 12486123]; GNB3 (HPRD) [PMID 12486123]; GNB4 (HPRD) [PMID 12486123]; GNG10 (HPRD) [PMID 12486123]; GNG11 (HPRD) [PMID 12486123]; GNG12 (HPRD) [PMID 12486123]; GNG13 (HPRD) [PMID 12486123]; GNG2 (HPRD) [PMID 12486123]; GNG3 (HPRD) [PMID 12486123]; GNG4 (HPRD) [PMID 12486123]; GNG5 (HPRD) [PMID 12486123]; GNG8 (HPRD) [PMID 12486123]; GNGT1 (HPRD) [PMID 12486123]; GNGT2 (HPRD) [PMID 12486123]; GOT1 (BioGRID) [PMID 26344197]; H2BC10 (IntAct/BioGRID) [PMID 17353931]; H2BC3 (BioGRID) [PMID 27248496].
NME2 interacts with H2BC4 (IntAct/BioGRID) [PMID 17353931]; H2BC6 (IntAct/BioGRID) [PMID 17353931]; H2BC7 (IntAct/BioGRID) [PMID 17353931]; H2BC8 (IntAct/BioGRID) [PMID 17353931]; H3-3A (BioGRID) [PMID 36089195]; H3-3B (BioGRID) [PMID 36089195]; H4C1 (BioGRID) [PMID 27248496]; H4C11 (BioGRID) [PMID 27248496]; H4C12 (BioGRID) [PMID 27248496]; H4C13 (BioGRID) [PMID 27248496]; H4C14 (BioGRID) [PMID 27248496]; H4C15 (BioGRID) [PMID 27248496]; H4C16 (BioGRID) [PMID 27248496]; H4C2 (BioGRID) [PMID 27248496]; H4C3 (BioGRID) [PMID 27248496]; H4C4 (BioGRID) [PMID 27248496]; H4C5 (BioGRID) [PMID 27248496]; H4C6 (BioGRID) [PMID 27248496]; H4C8 (BioGRID) [PMID 27248496]; H4C9 (BioGRID) [PMID 27248496]; HDAC4 (BioGRID) [PMID 27684187]; HDAC6 (BioGRID) [PMID 35676659]; HERC3 (BioGRID) [PMID 18535780]; HERC5 (BioGRID/HPRD) [PMID 18535780]; HERC6 (BioGRID) [PMID 18535780].
NME2 interacts with HIBCH (BioGRID) [PMID 26344197]; HINT1 (BioGRID) [PMID 26344197]; HMGCLL1 (BioGRID) [PMID 33961781]; HNRNPD (BioGRID) [PMID 35831314]; HPRT1 (BioGRID) [PMID 22863883]; HSF1 (IntAct/BioGRID) [PMID 25036637]; HSF2 (IntAct) [PMID 25036637]; HSPA1A (BioGRID) [PMID 31980649]; HSPA1B (BioGRID) [PMID 31980649]; HSPA5 (BioGRID) [PMID 31980649]; HSPA7 (BioGRID) [PMID 31980649]; HSPA8 (BioGRID) [PMID 31980649]; HSPD1 (BioGRID) [PMID 31980649]; HTR1B (IntAct/BioGRID) [PMID 17353931]; HYPK (BioGRID) [PMID 23272104]; IDH1 (BioGRID) [PMID 22863883]; IER2 (BioGRID) [PMID 33961781]; IGKV2D-28 (IntAct) [PMID 17353931]; ISYNA1 (IntAct) [PMID 17353931]; ITGB1BP1 (BIND/IntAct) [PMID 11919189]; KAT6A (BioGRID) [PMID 36180891]; KATNIP (IntAct) [PMID 26714646]; KDM4C (IntAct/BioGRID) [PMID 24981860]; KIAA1549 (BioGRID) [PMID 27684187]; KIF5B (IntAct/BioGRID) [PMID 17353931].
NME2 interacts with KLF16 (IntAct/BioGRID) [PMID 35140242]; KLK10 (BioGRID) [PMID 33961781]; LDHA (BioGRID) [PMID 26344197]; LDHB (BioGRID) [PMID 26344197, 35831314]; LDHC (BioGRID) [PMID 26344197]; LRG1 (IntAct/BioGRID) [PMID 28514442, 33961781]; LRRK2 (BioGRID) [PMID 31046837]; LSM2 (IntAct) [PMID 17353931]; LYZ (IntAct/BioGRID) [PMID 17353931]; MAGOH (IntAct) [PMID 17353931]; MAP2K2 (IntAct/BioGRID) [PMID 32707033]; MAPT (IntAct/BioGRID) [PMID 28514442, 33961781, 35063084]; MAX (BIND) [PMID 12808131]; MCM2 (BioGRID) [PMID 25963833]; MDM2 (BioGRID) [PMID 21504894]; MRPS28 (BioGRID) [PMID 31980649]; MTCH1 (BioGRID) [PMID 32877691]; MYCN (BioGRID) [PMID 19997598]; MYLK2 (BioGRID) [PMID 31980649]; NAA40 (BioGRID) [PMID 33916271]; NBR1 (BioGRID) [PMID 33545068]; NDUFA4 (BioGRID) [PMID 33961781]; NINL (BioGRID) [PMID 26485645]; NME1 (IntAct/DIP/BioGRID) [PMID 17314099, 21988832, 22863883, 24970086, 31980649, 33961781 and 1 more]; NME2P1 (BioGRID) [PMID 31980649, 33961781].
NME2 interacts with NME3 (IntAct/BioGRID/HPRD) [PMID 11042679, 16169070, 28514442, 33961781]; NME4 (BioGRID) [PMID 21988832, 27499296, 33961781]; NOS2 (BioGRID) [PMID 23438482]; NPC2 (IntAct/BioGRID) [PMID 28514442, 33961781]; NPPA (BioGRID) [PMID 33961781]; OAT (BioGRID) [PMID 26344197]; OCIAD1 (BioGRID) [PMID 32877691]; OCRL (BioGRID) [PMID 32203420]; OR10H3 (BioGRID) [PMID 33961781]; OTUB1 (IntAct) [PMID 26752685]; OVOL2 (BioGRID) [PMID 35896951]; PAFAH1B2 (IntAct) [PMID 17353931]; PCBP1 (IntAct) [PMID 17353931]; PDIA6 (IntAct/BioGRID) [PMID 17353931]; PEDS1 (BioGRID) [PMID 26344197]; PEDS1-UBE2V1 (BioGRID) [PMID 26344197]; PER2 (BioGRID) [PMID 35122331]; PGRMC1 (IntAct) [PMID 17353931]; PHOSPHO1 (IntAct/BioGRID) [PMID 28330616]; PIGK (BioGRID) [PMID 33961781]; PIH1D1 (BioGRID) [PMID 28515276]; PILRB (BioGRID) [PMID 33961781]; PIN1 (BioGRID) [PMID 26344197]; PINK1 (BioGRID) [PMID 31300519]; PIR (BioGRID) [PMID 35831314].
NME2 interacts with PKM (BioGRID) [PMID 35831314]; PLBD2 (BioGRID) [PMID 31980649]; PLCG2 (BioGRID) [PMID 33961781]; POLR2H (IntAct/BioGRID) [PMID 17353931]; PPIF (BioGRID) [PMID 26344197]; PPM1K (BioGRID) [PMID 27499296]; PPP1R7 (IntAct/BioGRID) [PMID 17353931]; PPP1R8 (IntAct/BioGRID) [PMID 17353931]; PPP2CA (HPRD) [PMID 17163575]; PPP2R1A (IntAct) [PMID 17353931]; PPP2R2B (IntAct) [PMID 19156129]; PPP6C (BioGRID) [PMID 27684187]; PPT1 (BioGRID) [PMID 26217791]; PPTC7 (IntAct/BioGRID) [PMID 28330616]; PRDX5 (BioGRID) [PMID 26344197]; PREX1 (IntAct/BioGRID) [PMID 32203420]; PRKN (IntAct/BioGRID) [PMID 23068103, 25959826, 35987950]; PSMA2 (IntAct/BioGRID) [PMID 17353931]; PSMA7 (IntAct/BioGRID) [PMID 17353931]; PSMB4 (IntAct) [PMID 17353931]; PSMD12 (IntAct) [PMID 17353931]; PTPN23 (IntAct/BioGRID) [PMID 28330616]; PTPRS (BioGRID) [PMID 26896769]; RAB5A (IntAct/BioGRID) [PMID 21988832]; RAC1 (BioGRID) [PMID 31871319].
NME2 interacts with RAD23A (IntAct) [PMID 17353931]; RANBP6 (IntAct) [PMID 17353931]; RBBP7 (IntAct) [PMID 17353931]; RCN2 (BioGRID) [PMID 31980649]; RHOB (IntAct) [PMID 19637314]; RMND5A (BioGRID) [PMID 33961781]; RORA (HPRD) [PMID 8858107]; RORB (HPRD) [PMID 8858107]; RPL38 (IntAct/BioGRID) [PMID 17353931]; RPN2 (IntAct) [PMID 17353931]; RPS16 (IntAct) [PMID 17353931]; RPS19 (IntAct) [PMID 17353931]; RPS3 (BioGRID) [PMID 22939629]; RPS6 (IntAct/BioGRID) [PMID 29568061]; RPS6KA2 (BioGRID) [PMID 31678930]; RPS6KA3 (BioGRID) [PMID 31678930]; RTN4 (IntAct) [PMID 17353931]; RUFY1 (BioGRID) [PMID 36282215]; RUVBL2 (IntAct/BioGRID) [PMID 17353931]; S100A11 (BioGRID) [PMID 35831314]; SAR1B (BioGRID) [PMID 35271311]; SART1 (BioGRID) [PMID 31980649]; SET (IntAct) [PMID 17353931]; SKP1 (BioGRID) [PMID 33961781]; SLC25A13 (HPRD) [PMID 11872741].
NME2 interacts with SLC48A1 (IntAct/BioGRID) [PMID 28514442, 33961781]; SMOC1 (IntAct/BioGRID) [PMID 28514442]; SNX12 (BioGRID) [PMID 26344197]; SNX3 (BioGRID) [PMID 26344197]; SOD1 (BioGRID) [PMID 22939629, 26344197]; SOS1 (BioGRID) [PMID 32203420]; SPRTN (BioGRID) [PMID 33567341]; SSB (IntAct) [PMID 17353931]; ST13 (IntAct) [PMID 17353931]; STIP1 (IntAct/BioGRID) [PMID 17353931, 26344197]; STRAP (IntAct) [PMID 17353931]; SVIL (BioGRID) [PMID 20309963]; TAGLN (BioGRID) [PMID 26344197]; TAGLN2 (BioGRID) [PMID 26344197]; TAGLN3 (BioGRID) [PMID 26344197]; TALDO1 (BioGRID) [PMID 22863883]; TBXA2R (BioGRID/HPRD) [PMID 14976202]; TERF1 (BIND/HPRD) [PMID 9480811]; TGOLN2 (BioGRID) [PMID 35696571]; TKT (BioGRID) [PMID 26344197]; TRABD (IntAct/BioGRID) [PMID 26186194, 28514442, 33961781]; TRAIP (BioGRID) [PMID 33961781]; TRIM67 (BioGRID) [PMID 36215168]; TUBA1A (IntAct) [PMID 27291054]; TUBA1B (HPRD) [PMID 12486123].
NME2 interacts with TUBB3 (IntAct) [PMID 27291054]; TUBB4B (IntAct) [PMID 20360068]; TUFM (BioGRID) [PMID 31980649]; UBB (BioGRID) [PMID 33961781]; UBE2K (IntAct) [PMID 17353931]; UBE2M (BioGRID) [PMID 28581483]; UBE2N (IntAct) [PMID 17353931]; UBE2V1 (BioGRID) [PMID 26344197]; UFL1 (BioGRID) [PMID 32807901]; VAV1 (BioGRID) [PMID 32203420]; VCL (BIND) [PMID 15163412]; VCP (BioGRID) [PMID 23383273, 35562734]; VDAC1 (BioGRID) [PMID 35271311]; VIM (BioGRID/HPRD) [PMID 11082283]; WARS1 (BioGRID) [PMID 31980649]; WDR1 (BioGRID) [PMID 26344197]; WDR47 (BioGRID) [PMID 33961781]; WDR76 (BioGRID) [PMID 27248496, 31353912]; WWOX (IntAct/BioGRID) [PMID 28514442, 33961781]; YWHAZ (IntAct) [PMID 15161933]; ZC3H18 (BioGRID) [PMID 29298432]; ZNF598 (BioGRID) [PMID 28685749]; ZNF843 (BioGRID) [PMID 33961781]; ZRANB1 (BioGRID) [PMID 35944360].